Set: HOXB6 human tf ARCHS4 coexpression
Species: Homo sapiens
Database: Enrichr library ARCHS4 TFs Coexp
Set type: genes whose expression correlates most with the named gene across public RNA-seq samples
Resource: http://amp.pharm.mssm.edu/archs4

Genes (299):
MBD3, MET, SRCAP, INF2, SF3B2, BRD2, HOXB2, GPRIN1, EPCAM, HOXB3, PKN3, HOXA5, PIP5K1A, DDX11, ZBTB45P2, SAMD4B, ERF, NXPE1, WIZ, MARVELD1, KLHL15, KDM5C, RP6-24A23.6, FKBP10, HOXB9,
HOXC5, SNAPC4, KLHL17, LGR5, SIX1, PA2G4, AK2, ZNF768, HOXC4, RECQL4, SPEN, ZNF503, FERMT1, LRRC59, ARHGDIA, ZBTB12, SMARCB1, HOXD11, AKT2, SCARF2, NAPRT, DUS1L, TBX2, MNX1, HOXD4,
HDAC1, CEP170B, PRRC2A, TMEM54, CDT1, BAIAP2L1, SNRNP70, EIF4G1, H2AX, HOXC6, SETD1A, TCOF1, HOXA3, CTB-50L17.10, TAF15, CLUH, HOXA13, CALR, SYDE1, BMP4, TRIM31, HNRNPUL1, AP2B1, PPP5C, HNRNPAB,
FAT1, HOXB7, SRRT, HOXD9, PTBP1, PRPF8, CSNK1E, SNRPA, PARP4, SLC39A7, YARS1, SMC1A, AC005943.2, NCLN, B4GALT2, TRRAP, SELENON, CDC37, ARF1, SUPT6H, BTBD2, C1QBP, NOC2L, HOXA2, KLF5,
GBF1, LINC02693, HASPIN, NRARP, FBXL19, HOXA10, PHB2, FTH1P2, GEMIN4, RAVER1, TBX1, EIF3B, LMNB2, FGFRL1, TWNK, SMAD6, RPS4X, CDC42EP1, HOXA4, HOXD10, TOMM40, HOXA6, HOXC9, STRN4, CDKN2A,
MYO1C, EMD, EEF2, ZNF598, SLC6A5, MAZ, DDX54, SESN2, EWSR1, ETS2, DAZAP1, FOXM1, HOXB4, SAMD11, PWP2, ALDH18A1, UBE3C, CARM1, CDC42BPB, JMJD8, ACIN1, CHERP, PES1, HOXC10, TRIM28,
PVR, MDC1, STUB1, FOXF1, ICMT, MTA1, ILF3, HDLBP, CAPN15, TRAP1, PRR23D1, ZNF282, MAST2, HOXB5, ZNF703, HOXD13, ACTN4, IPO7, ATN1, SENP3, GRWD1, RETNLB, CDX2, NME2, PAX2,
SYMPK, SCAF1, NKX2-5, ZNF777, SUPT5H, MGAT4B, SLC7A1, HMGXB3, EMILIN3, TRNP1, RAI1, RNF43, IRF2BP1, KHSRP, IRS4, TLX1, FUS, EIF5A, PRR22, PRPF19, IRAK1, ATF4, UGT1A10, RABL6, RBM42,
MRPL12, HOXA9, UBAP2L, POFUT1, ZNF664, FOXK2, HMG20B, WRNIP1, INO80E, NOP14, PHB1, URB2, HMX1, YBX1, STIP1, RPUSD1, TMEM132E, MLEC, MEN1, GTF3C1, PRDM13, SF3A2, RCC1, UBE2S, LBX1,
TAOK2, KIRREL1, HNRNPL, CDK16, NKX2-4, FOXD1, HS6ST1, SSRP1, HOXA11, UBA1, POM121, FTH1P15, HOXD8, HOXC11, ITPR3, CCAR2, ISL2, SCRIB, CDH24, SZRD1, MST1R, RPS2, PSMD3, PDIA3, SCML1,
UBE2M, SRM, H1-0, LGALS4, CAPNS1, P4HB, CNOT3, INCENP, ANKRD52, FOXC1, TTLL12, CREB3L1, MYBBP1A, BCOR, ATAD3A, RAC3, CCDC86, HOXC8, U2AF2, PTK7, NONO, DDX39B, AKT1S1, PLXNB2, ASCL2,
GANAB, SLC1A5, MKI67, RNF40, HCFC1, SLC9A3, SMPD4, PAF1, IQGAP3, SLC4A2, LRRC45, NTSR1, SEC61A1, KDELR1, ALYREF, RHBDF1, EPB41L2, AC009336.19, SLC25A10, ZNF629, TMEM201, SND1, SH3BP4, HOXD3
